Set: Synovial cancer
Species: Homo sapiens
Database: Enrichr library Rare Diseases GeneRIF Gene Lists
Set type: genes associated with a disease
Resource: https://www.ncbi.nlm.nih.gov/gene/about-generif

Genes (309):
ABCB1, ABCC1, ABCG2, ABHD16A, ADIPOQ, AICDA, AIF1, AKNA, AKT1, ALCAM, ALK, ANKRD2, ANO1, APC, APOM, AQP1, ATF2, ATR, AXIN2, AZGP1, B2M, BAG6, BCL2, BCL2L1, BCL6,
BCOR, BIRC5, BMI1, BMP2, C6orf47, CAV3, CCN1, CCNA2, CCNB3, CCND1, CCRL2, CD14, CD163, CD248, CD274, CD276, CD44, CDH1, CDH11, CDH2, CDKN1A, CDKN2A, CHI3L1, CHI3L2, CIP2A,
CLDN4, CLDN5, CLDN6, CLDN7, CLEC2A, CLU, COL2A1, COL6A3, CPAP, CRABP1, CRK, CSF1, CSNK2B, CT83, CTAG1B, CTAG2, CTNNB1, CXADR, CXCL12, CXCL8, CXCR4, DDR2, DLL1, DMP1, DOT1L,
DPP4, EBAG9, EED, EGFR, EGR1, EIF4EBP1, ELF3, EPHB4, ERBB2, ERCC2, ERCC5, ESR1, ESR2, EWSR1, EZH2, EZR, FGFR2, FGFR3, FLI1, FOLH1, FOLR2, FOXM1, FPR2, FUS, FXYD5,
FZD10, GAB1, GADD45B, GAP43, GATA3, GDF15, GLI1, GNRH1, GPANK1, GPC3, GPNMB, GRIA2, GRIN1, GRN, HCST, HDGF, HGF, HLA-A, HLA-DRB1, HMGA2, HPRT1, HRH1, HTRA1, ICAM1, IDH1,
IFNG, IGF1R, IGF2, IL17A, IL18, IL18BP, IL1B, IL34, IL6, INHA, ISL1, ITGA4, ITGAL, ITGB1, ITGB2, ITIH2, JAG1, JAK2, KCTD12, KDM1A, KDR, KEAP1, KIT, KLRB1, LGALS3,
LHX4, LY6G5C, MACIR, MAGEA1, MAGEA3, MAGEA4, MAGEC1, MALAT1, MAML3, MAP3K14, MAPK1, MAPK14, MAPK3, MAPK8, MAZ, MDM2, MET, MIR132, MIR146A, MIR155, MIR16-1, MIR17, MIR183, MIR192, MIR206,
MIR381, MIR4731, MIR671, MIR761, MIR765, MIR770, MKI67, MLH1, MME, MMP1, MMP14, MMP2, MMP3, MMP9, MRPL17, MSLN, MTOR, MUC1, MUC4, MYC, MYCN, NCOA3, NDUFA13, NES, NF1,
NFE2L2, NFKB1, NKX2-2, NPC2, NPY1R, NR0B1, NTHL1, NUPR1, OSCAR, PADI2, PAX2, PAX8, PCGEM1, PDCD1, PDGFRA, PDGFRB, PDPN, PDZD4, PGF, PHOX2B, PIAS4, PIEZO1, PIK3CA, PIK3CD, PLAC1,
PLAG1, PLAU, PLTP, PML, PRAME, PRG4, PRKAA1, PRKCQ, PROM1, PROX1, PRRC2A, PRSS50, PTCH1, PTEN, PTGS2, PTK2, PTPRS, RAB3IP, RAF1, RASGRF1, RASSF1, RB1, RBM14, RPS6KA3, S100A12,
S100A4, S100A9, SALL2, SATB2, SCGB1A1, SCRN1, SDHB, SENP1, SHCBP1, SIRT1, SIRT2, SMARCB1, SMO, SNAI1, SNAI2, SOX10, SOX9, SREBF1, SS18, SS18L1, SSTR2, SSX1, SSX2, SSX2IP, SSX3,
SSX4, SSX5, SUZ12, SYP, SYT1, TBXT, TCTA, TEK, TERT, TGFB1, TLE1, TLR2, TLR4, TNF, TNFRSF21, TNFSF10, TNFSF11, TOP2A, TP53, TP53AIP1, TP63, TTR, TWIST1, TYROBP, VCAM1,
VEGFA, VSIR, WNT3A, WT1, XAGE1A, XBP1, XRCC4, YBX1, ZC3H7B
